# Hyperactivity Disorder

Organism: Homo sapiens
Source: miEAA, HMDD precursor

microRNAs (6):
hsa-mir-183, hsa-mir-206, hsa-let-7d, hsa-mir-182, hsa-mir-96, hsa-mir-211
